Organism: Homo sapiens
Source: Enrichr library Rummagene transcription factors
Set type: gene sets mined from supplementary tables of open-access papers
Resource: https://rummagene.com/

Genes (236):
ZNF208, ICAM1, FAM20B, BAK1, SAP130, EARS2, RANBP1, HEMK2, ISG15, POU3F2, BST2, SP140, GMPR, RHOBTB3, SYNGAP1, IFI27L2, TOMM22, N4BP1, SP100, YDJC, PSMA3, SSBP1, SAMD9L, CRKL, BAG1,
ECE1, ZNF91, UBA7, SP110, ANKRD45, HNRNPD, MT2A, AIM2, HSPA1L, AZI2, NUDCD1, CD68, SCAMP1, LGALS9B, PNPT1, PARP14, RTP4, WDR25, DDX60, GTF2E2, GCLM, ABCD1, IFIT2, PSMA6, USP18,
GSTK1, MOV10, IFITM1, HELZ2, ZNFX1, ZNF729, STARD5, LGALS9, IFIH1, DTX3L, PRPF38A, SAMHD1, ADPRS, ZMYND8, ISG20, IFITM2, ADAMTS3, IFI44L, HEMGN, OAS1, IFIT3, CUTA, MT1X, NAMPT, PGAM4,
TNFSF10, MAK, DDX3X, ABCB8, DHX58, ZNF107, RSAD2, FBXO36, PLSCR1, GNG5B, PRKCE, MNDA, PYHIN1, SP140L, NBN, NAPA, TOR1AIP1, IFIT1B, BRCA2, POLR1B, PGAM1, KLHL6, TRIM21, B2M, IFI27L1,
TMPO, SSR1, RBCK1, PML, DGCR8, HERC6, APOL6, BLZF1, TMEM62, CSF1, XRN1, PARP12, IRF1, RBM43, KCTD14, TRIM38, TRIM25, APOL1, SCYL3, CNP, EXOSC9, HNRNPR, USF1, LGALS9C, TMEM140,
MUC1, NMI, MX1, UBFD1, LAP3, GTPBP2, TDRD7, ZNF99, IRF2, PI4K2B, WBP4, KMT2E, MAGOHB, DHX15, MRPL40, PNRC2, SLC23A1, ENY2, ANKFY1, HEXD, SCN9A, OAS3, TRIM56, SLFN12L, FOXP1,
CBX3, CD274, CMTR1, BATF2, MDC1, ARL5B, UNK, MX2, TENT5A, IFIT1, NADK, SIGLEC6, LGALS3BP, SLFN5, RFC2, TRIM14, OASL, OAS2, CD33, SLC25A44, EPSTI1, AKT2, DCLRE1C, MAD2L1BP, IFITM3,
EHD4, SEMA4B, IRF7, LNPEP, WARS1, IL23A, BUB1, BAZ1A, UNC93B1, UBR1, TRMT2A, TXNIP, CHMP5, STAT2, SMARCA5, STAT1, HNRNPA2B1, ZC3HAV1, CCDC9, OGFR, STAT3, RBBP6, ARRDC4, GNG5, NCOA7,
CDK17, PHF11, ADAMTS6, DGKE, ATP13A1, IFI35, PARP9, CMPK2, NKAIN1, DCP1A, CWF19L1, GNB4, PPP2R2A, RIGI, ARHGAP11A, APOL2, KIF2A, MED16, XAF1, SLFN12, TOMM7, IRF9, IFI27, MYD88, PARP10,
UBE2L6, EIF2AK2, DNAJA1, TRIP12, NME7, ACAA1, USP41P, STX16, ORC1, SOCS1, HIRA

Gene set: PMC8755441-mmc3.xlsx-IRF3-Up-Unnamed 8 IRF3
Study: PMC8755441
